Organism: Homo sapiens
Source: Gene Ontology annotations
Aspect: biological process
Evidence codes: IDA direct assay

Genes annotated directly (1):
- TERT (telomerase reverse transcriptase): involved in, IDA PMID:16043710

Further genes annotated to more specific terms (19):
POLD2 LIG1 GINS1 LIG3 RAD50 MRE11 POLD3 DCLRE1B POLA1 RFC4 RFC3 MCM7 MCM3 POLE3 NBN MCM4 POLE DNA2 PCNA

GO term: DNA strand elongation
The DNA metabolic process in which an existing DNA strand is extended by activities including the addition of nucleotides to the 3' end of the strand.
Identifier: GO:0022616
Parent terms: is a DNA metabolic process
Child terms with annotated genes: DNA strand elongation involved in DNA replication (15); telomeric 3' overhang formation (4)
